FAD/NAD-linked reductase, dimerisation domain
Homo sapiens, Harmonizome dataset InterPro Predicted Protein Domain Annotations

Link: https://www.ebi.ac.uk/interpro/entry/IPR016156
Set type: protein domain
Association: protein-protein domain associations by sequence similarity to domain signatures
Measurement: association by computational motif search

Genes (7):
TXNRD1, GSR, DLD, TXNRD3, AIFM1, AIFM3, TXNRD2
